# GO0032367 intracellular cholesterol transport

Organism: Homo sapiens
Source: miEAA, miRWalk GO mature

microRNAs (19):
hsa-miR-124-3p hsa-miR-128-3p hsa-miR-155-5p hsa-miR-197-3p hsa-miR-19a-3p hsa-miR-19b-3p hsa-miR-26a-5p hsa-miR-26b-5p hsa-miR-27a-3p hsa-miR-29b-3p hsa-miR-31-3p hsa-miR-32-5p hsa-miR-33a-5p hsa-miR-33b-5p hsa-miR-375-3p hsa-miR-484 hsa-miR-758-3p hsa-miR-877-3p hsa-miR-92a-3p
